# ZNF423 (zinc finger protein 423)

Organism: Homo sapiens
Source: ChEA3 tissue library, other lower GI
Content: genes co-expressed with the factor in samples of this tissue

Co-expressed genes (300):
BMP4, SLIT3, GDPD5, ZNF853, OLFML1, LTBP4, GNAO1, PDLIM7, ADGRL1, ELN, FBXO17, NRXN2, NFIX, JPH4, CCDC8, GAL3ST3, ROR2, LRP3, PHF2P2, RP11-344E13.1, CBX6, FMOD, TGFB1I1, RP11-555H23.1, FOXO6,
HTRA3, ADAMTS7, RGMA, MEIS3, PSD, MDFI, MYL9, ANGPTL6, COL4A6, PACSIN3, BPIFA2, FXYD6, IGLON5, SMTN, PRPS1, GPR161, CDKN1C, RP11-351I24.3, FNDC4, CHCHD3P1, MSNP1, GNAI2P1, AHDC1, SNRPGP8, ASIC1,
SOBP, SORCS2, TGFB3, ANXA6, KCTD15, PDK2, RNASEH1P2, TPM2, TUBB8P6, APBB1, GPR153, TUBB6, OLFML3, CTB-60B18.23, RP11-350D17.3, IMPDH2, FOXF2, FST, ANKRD63, SRF, NEXN, FNDC1, ST13P18, GYG2, MSI1,
ARHGEF40, CNTFR, EBF4, CFL1P4, FBL, EMILIN1, RASL12, LCN9, IQSEC1, ATP6V1E1P1, SDC3, LA16C-3G11.7, C1QL1, RP11-467N20.7, RP5-1022E24.6, AEBP1, PRRT4, RAP1BP1, PJA1, LTBP3, AC090774.2, MRGPRF, AMH, RP11-396C23.3, MRPL2P1,
ATP5MC2P1, BIN1, RP11-481K9.4, CORO6, SSXP10, HNRNPA1P18, PTN, DAGLA, SAR1AP1, BCORL1, ATP2B3, HLA-DRB8, GRIK5, MPP2, KLK8, EIF3F, KIF7, WASF4P, PABPC1P10, GLIS2, THRA, CD99L2, CLIC1P1, EFS, ABCC8,
ADISSP, HSPB7, LRRC4B, CTD-2501O3.2, RP11-746M1.2, LIMS2, RP11-615I2.3, FLT1P1, KCNH2, CDIP1, JPH2, AC009502.1, KANK2, DYNLL1P3, PRR13P4, RP11-77P16.1, FAM20C, VDAC1P10, NUTM2F, DPP3P1, KANK4, GRIK4, ITGB1P1, ZIC4, CHST14,
PKMP2, GDF10, B4GAT1, AC005014.5, PITX1, ZIC1, RP11-286H14.4, ZIC2, FHL3, PES1P2, TUBB4BP7, RP5-1158E12.2, RP11-147K6.2, SLC2A3P1, PCDHGC3, RPRM, APOD, CES1, SLC25A5P8, RPLP0P11, COL2A1, TLE2, RP11-166J22.1, RP11-815J4.5, CRB2,
TH, NTN3, RP11-759L5.2, IGDCC4, C1DP2, NYNRIN, ERI3, CYP4F27P, DLL1, RPL7P5, PDLIM1, RP11-451J24.1, CTA-714B7.4, MAGED2, TAB1, B4GALNT4, GPBAR1, AC012501.3, CDC42EP1, NLE1, RP11-355K23B.1, COL11A1, RP11-524L6.2, FCF1P4, RP13-75G22.1,
ARHGEF25, RPL17P20, MYC, EFNB1, BTBD17, RPL29P24, ARL2BPP2, PALM, VANGL2, MAGEL2, KLHDC8A, GPR119, GLIPR2, HINT1P2, PLD3, NOTCH3, RP6-29D12.3, SALL2, RPS7P6, GPR142, KCNK4, SERPINF1, CNTN2, PLCD1, RPL7AP38,
AAR2, RPS15AP9, PPIL1P1, SOX12, RP11-252I13.1, RP11-241F15.9, EPHB4, HNRNPA3P16, SDC4P, TEAD3, DTD1, CYCSP42, CFD, PRDM11, RTL8C, ARAP3, RP11-28P17.3, SCARF2, TARDBPP1, LAPTM4BP1, CCT4P1, F10, ZNF346, RAB7B, DCTD,
PCDHAC2, AC114755.4, RPSAP23, TUBB3, AC017079.3, SPEG, WSCD2, PPP1R14A, MN1, TSPAN9, SMARCD3, ABHD8, GAL3ST4, BTF3P9, RPL36AP6, MACROH2A2, SMAD6, PRKACA, RP11-39C10.1, FAM110B, FABP5, CDH3, PDZRN3, NTN1, WIF1,
SCN4B, ADGRA2, NCS1, TGIF2, MMP23B, EEF1A1P15, P3H3, PPP5C, RAB1C, RP11-672L10.5, ADGRB2, RAB34, ZNF865, HOXA3, NRSN2, ADAMTS10, NUCLEOLINP2, PCDHGB4, ENTR1P2, LSM12P1, RP11-204K16.1, ASH2L, FEV, SYDE1, CTC-432M15.3
